Interleukin-1 receptor-like 1 (IL1RL1)
Therapeutic Target Database, clinical trial target

Gene: IL1RL1
Synonyms: Protein ST2
EC number: EC 3.2.2.6
Function: Receptor for interleukin-33 (IL-33) which plays crucial roles in innate and adaptive immunity, contributing to tissue homeostasis and responses to environmental stresses together with coreceptor IL1RAP (PubMed:35238669). Its stimulation recruits MYD88, IRAK1, IRAK4, and TRAF6, followed by phosphorylation of MAPK3/ERK1 and/or MAPK1/ERK2, MAPK14, and MAPK8. Possibly involved in helper T-cell function (PubMed:16286016) (Probable). Upon tissue injury, induces UCP2-dependent mitochondrial rewiring that attenuates the generation of reactive oxygen species and preserves the integrity of Krebs cycle required for persistent production of itaconate and subsequent GATA3-dependent differentiation of inflammation-resolving alternatively activated macrophages (By similarity). {ECO:0000250|UniProtKB:P14719, ECO:0000269|PubMed:16286016, ECO:0000269|PubMed:35238669, ECO:0000305|PubMed:19836339}.; [Isoform B]: Inhibits IL-33 signaling. {ECO:0000250|UniProtKB:P14719}.

Drugs by highest clinical status
Phase 3: Astegolimab
Phase 2: GSK3772847
